Organism: Mus musculus
Source: ChIP-Atlas target genes
Method: ChIP-seq peaks within 5 kb of the transcription start site, averaged over public experiments; at most 1,000 genes are listed

Genes ranked by mean peak score (12):
- Pgk1 (phosphoglycerate kinase 1)
- Mettl4 (methyltransferase 4, N6-adenosine)
- Rps29 (ribosomal protein S29)
- Nemf (nuclear export mediator factor)
- Brox (BRO1 domain and CAAX motif containing)
- Aida (axin interactor, dorsalization associated)
- Tcstv3 (2 cell stage variable group member 3)
- Csf3 (colony stimulating factor 3 (granulocyte))
- Ccdc107 (coiled-coil domain containing 107)
- Cldn34d (claudin 34D)
- Tmem125 (transmembrane protein 125)
- Oasl1 (2'-5' oligoadenylate synthetase-like 1)

Factor: Mpnd (MPN domain containing)
